# t-lymphocyte

Organism: Homo sapiens
Source: Harmonizome dataset TISSUES Curated Tissue Protein Expression Evidence Scores
Set type: tissue
Association: protein-tissue associations by integrating evidence from manual literature curation
Measurement: association by literature curation

Any of several lymphocytes (as a helper T cell) that differentiate in the thymus, possess highly specific cell-surface antigen receptors, and include some that control the initiation or suppression of cell-mediated and humoral immunity (as by the regulation of T and B cell maturation and proliferation) and others that lyse antigen-bearing cells. (BRENDA Tissue and Enzyme Source Ontology, BTO_0000782)

Genes (291):
AAK1, ABI1, ACIN1, ACTR3, AHNAK, AP1M1, APAF1, APBB1IP, ARHGAP45, ARHGDIA, ARHGDIB, ATR, BAG1, BAG6, BCL2A1, BCLAF1, BIN1, BIN2, BMF, BRD2, BRD7, BRD8, C9orf78, CAP1, CAPZA1,
CASP10, CASP3, CASP6, CASP7, CASP8, CASP8AP2, CASP9, CAVIN2, CCDC86, CCL3, CCL3L1, CCL4, CCL4L1, CCNG2, CCNK, CCNO, CCNY, CD1A, CD28, CD2BP2, CD44, CD47, CD59, CD8B, CD99,
CD99L2, CDX2, CEBPG, CFLAR, CHD2, CHEK2, CHKB, CHUK, CLASP2, CMC4, COG4, CORO1A, CRACR2B, CRLF2, CTR9, DAXX, DGLUCY, DLGAP5, DMTN, DNAJC17, DOCK2, DOK4, DRP2, DUT, EDC4,
EEF1D, EGR3, EIF4A3, EIF5B, ENAH, ENO1, EPN1, EVL, EXOSC10, FAAP100, FAF2, FGFBP2, FKBP4, FLNA, FMNL1, FN1, FNBP1, FYN, G3BP1, GATA3, GMPR2, GNL1, GP1BB, GPSM1, GRB2,
GZMA, HAUS4, HDAC1, HDAC3, HDGF, HERC6, HIRIP3, HMGA1, HMGN1, HNRNPA1, HNRNPC, HNRNPD, HNRNPU, HP1BP3, HSP90AA1, HUS1, IFI16, IGF2R, IL10, IL12RB2, IL13RA1, IL17A, IL17RA, IL18BP, IL1R1,
IL23R, ILF3, IPO5, IRF2, ITGB7, ITPR1, IWS1, JPT1, KBTBD8, KDM2A, KIF2C, LARP4B, LAT2, LCP1, LDHB, LMNB2, LPAR3, LRCH3, LRRFIP2, LSM14A, LSP1, LTB, MAP2K1, MAP2K6, MAP3K2,
MAP3K8, MAP4K5, MATR3, MCM2, MDH1, MECP2, MKNK1, MPIG6B, MS4A1, MTCP1, MYH9, MYO1F, MYO9B, N4BP2, NDFIP2, NEK2, NELFE, NFAM1, NFATC1, NFATC3, NFATC4, NFIL3, NFKBID, NHERF1, NLK,
NLRP1, NOTCH2, NSFL1C, NUCKS1, NUMA1, OSM, OXA1L, PCSK5, PDS5B, PGRMC1, PIP4P1, PLCG1, PLEC, PLEK, PLXDC2, PNN, POLE, PPIG, PPP1R12A, PPP1R8, PRKAR1A, PRORP, PRRC2A, PSIP1, PSMA3,
PTGES3, PTK2, PTPN11, PTPN2, PTPRC, PTPRCAP, RACK1, RALGPS2, RASGRP1, RBM14, RBM17, RBM25, RBM4, RCSD1, RELB, REV1, RIPOR2, RPL4, RPRD2, RPS11, RPS21, RPS6KA3, RSL1D1, RYR3, S100A9,
SAFB2, SAMHD1, SEMA4D, SF1, SF3A1, SH2D2A, SH3BP1, SH3KBP1, SIRPG, SLAMF1, SMAD6, SMARCC2, SMC3, SNRNP200, SNRNP27, SORL1, SORT1, SP110, SP3, SPN, SRRM1, SRSF9, STAM, STIM1, STK10,
STRIP1, TCEA1, TCF4, TCF7, TESPA1, THNSL2, THRAP3, THUMPD1, TLX1, TM9SF1, TMEM40, TMPO, TNFRSF18, TNFSF11, TOP2B, TPD52L2, TPI1, TRAF2, TRAF3, TRAIP, TRIM21, TRIM28, TSC22D3, TYR, URB1,
USP14, USP4, UTP18, VCPKMT, VIM, VIPR2, VSIR, WAS, WHR1, WIPF1, YIF1A, YWHAQ, ZBP1, ZC3H18, ZFYVE19, ZNF43
